Organism: Homo sapiens
Source: ChEA3 tissue library, muscle
Content: genes co-expressed with the factor in samples of this tissue

Co-expressed genes (299):
ZNF680 ZNF595 ZNF100 ZNF808 CLASP2 MRPS30 PRKAA2 BKGD ZNF138 UBE3A USP15 UBR3 PPP1R3A PCM1 ZYG11B ZNF721 KLHL24 ABHD18 ANO5 SP4 THAP6 KLHL31 C17orf75 PLCL2 PTCD2
KIAA0408 ZNF181 PPP2R3A ZNF737 PTPN4 QKI FAM185A GIN1 ZNF615 KLRG1 NDUFAF5 KPNA4 MTPAP RASGRP3 USP25 IDE CUL5 CMYA5 USP24 TDRD3 PZP DBT USP13 EPS15 SAR1B
NLRC3 RMND5A ZNF543 THAP9 NPM1P8 PIAS2 KANSL1L CNOT4 ATP8A1 TNKS2 ZFP3 YAF2 GCFC2 ZBTB44 LRRC28 DZIP3 PTCD3 CDKAL1 DTWD2 USP47 PCMTD1 ALOX12P2 FHIT ZNF43 DENND1B
PCBD2 MIA2 KLHL8 ZNF708 LIAS ZNF33A F8 DRC8 ATG10 DDI2 SYNJ2BP HIPK3 OPA1 AP4S1 AGL UNC79 HECTD1 TTN TAF8 DMD TUT4 CTNNA3 FSD2 CBR4 DPY19L1P1
ABCC9 PYGO1 SENP8 CLASP1 KIF1B RPS6KA3 PKIA ZNF91 LYRM7 ZNF17 PPM1A EPC1 AKAP6 OXNAD1 COX18 TXLNB ASB18 LMOD2 UBXN2A PDIK1L NDUFS1 GTF2IRD2B ZNF774 ZNF383 ZC3H6
LRPPRC TOGARAM1 TAS2R4 FILIP1L AC013461.1 SOX6 VEZT PDE4DIP ENAM ZNF44 PHTF2 C6orf163 CEP350 SOS2 ZNF252P MCPH1 SIX4 RRP15 AC024560.3 CUL3 ZNF791 KIAA0232 VWA8 PPARA TTC33
ANK2 PEX13 KBTBD2 CRBN KRIT1 TTC21B MTUS1 FBXO40 ANAPC1 TRIM13 ZNF429 EXOC6 SPPL2A MYPN ETFBKMT APPL1 ZRANB3 RRAGD PANK1 GUF1 IL18 AGBL3 BRD10 TFDP2 C14orf39
KALRN ZNF254 RAB21 TCEANC CFL2 LTN1 MMACHC KTN1 AKAP9 TRDN RP11-583F2.1 GPR155 HERC1 ZNF570 CCDC62 ZNF844 NEB MRRF ROCK2 VPS13A HOMER1 MISO1 N4BP2L2 DPP8 NDUFAF6
ZNF141 ATF7IP FAABTP RPSAP16 ESRRG B3GALNT2 ARL17B ZNF776 PATJ ZNF208 ADRB2 HFM1 PRORSD1P ANKAR NNT MAP2K6 TXNL1 ICE2 DNAJC16 ZNF780B ZNF594 FILIP1 USO1 SNX13 ZNF440
ELF2 SLCO5A1 NUDT19 MTRF1 CLK4 BLTP1 GPBP1L1 MYOM1 IKZF2 CLPX MPP7 ESCO1 MYBPC1 LNPEP ZNF626 ZNF658 ZNF586 VPS8 DNAJC24 USF3 HSDL2 METTL25 RABEP1 GFM1 OMA1
UBN2 ZNF197 GOLGA4 AP5M1 LRRC2 AC073333.1 ZNF790 AMY2B TOMM70 FXR1 MYOT KLHL41 NRG4 RP11-213G2.3 KIAA1143 VN1R1 ACOX1 PCCA NDUFB5 REV1 ZNF283 DDX59 NHLRC2 ABCA5 QRSL1
SLC7A2 PPP1R1C RSBN1L RNF144B PXMP4 XPNPEP3 BCO2 ZNF566 ZNF638 PTGR2 RETREG1 SCAF8 RPSAP36 PPP1R9A DPH6 DTNA HMGB1P39 E2F8 CCT6B MAPDA NAA30 KCNJ2 TMEM65 ZNF546

Transcription factor: ZNF253 (zinc finger protein 253)
